Structure: portion of connective tissue
Species: Danio rerio
Database: Alliance of Genome Resources curated wild-type expression
Description: Portion of tissue that consists of mesodermally derived cells and intercellular matrix comprised of protein fibers and carbohydrates, which supports, ensheathes and binds together other tissues.
Identifier: ZFA:0001632
Parent terms: is a portion of tissue
Child terms with annotated genes: perichordal connective tissue (1); perichondrium (8); ligament (27); skeletal tissue (73); tendon (4)
Aspect: zebrafish anatomy

Genes expressed here (2):
- col14a1a (collagen, type XIV, alpha 1a): (Larval:Protruding-mouth, immunohistochemistry) PMID:23325806
- col12a1a (collagen, type XII, alpha 1a): (Larval:Protruding-mouth, RNA in situ) PMID:18983916

Further genes annotated to more specific terms (104):
- aldh7a1 (aldehyde dehydrogenase 7 family, member A1)
- asah1b (N-acylsphingosine amidohydrolase 1b)
- bmp8a (bone morphogenetic protein 8a)
- ccn2a (cellular communication network factor 2a)
- ccn2b (cellular communication network factor 2b)
- cdh5 (cadherin 5)
- chd2 (chromodomain helicase DNA binding protein 2)
- cndp1 (carnosine dipeptidase 1)
- col10a1a (collagen, type X, alpha 1a)
- col15a1b (collagen, type XV, alpha 1b)
- col1a1a (collagen, type I, alpha 1a)
- col1a1b (collagen, type I, alpha 1b)
- col1a2 (collagen, type I, alpha 2)
- col27a1a (collagen, type XXVII, alpha 1a)
- col27a1b (collagen, type XXVII, alpha 1b)
- col2a1a (collagen, type II, alpha 1a)
- col2a1b (collagen, type II, alpha 1b)
- col8a1b (collagen, type VIII, alpha 1b)
- col8a2 (collagen, type VIII, alpha 2)
- col9a1a (collagen, type IX, alpha 1a)
- col9a1b (collagen, type IX, alpha 1b)
- col9a2 (collagen type IX alpha 2 chain)
- comp (cartilage oligomeric matrix protein)
- ctsk (cathepsin K)
- ctslb (cathepsin Lb)
- cxcr4b (C-X-C motif chemokine receptor 4b)
- dlx1a (distal-less homeobox 1a)
- dlx2a (distal-less homeobox 2a)
- dlx2b (distal-less homeobox 2b)
- dlx3b (distal-less homeobox 3b)
- dlx4a (distal-less homeobox 4a)
- dlx4b (distal-less homeobox 4b)
- dlx5a (distal-less homeobox 5a)
- dlx6a (distal-less homeobox 6a)
- dpt (dermatopontin)
- eef1a2 (eukaryotic translation elongation factor 1 alpha 2)
- fabp4a (fatty acid binding protein 4a)
- fgfr3 (fibroblast growth factor receptor 3)
- fmoda (fibromodulin a)
- foxr1 (forkhead box R1)
- frzb (frizzled related protein)
- gdf5 (growth differentiation factor 5)
- gdf6a (growth differentiation factor 6a)
- gh1 (growth hormone 1)
- gnao1a (G protein subunit alpha o1a)
- hgd (homogentisate 1,2-dioxygenase)
- hmgb2b (high mobility group box 2b)
- hmgn2 (high mobility group nucleosomal binding domain 2)
- hnrnpub (heterogeneous nuclear ribonucleoprotein Ub)
- igf1 (insulin like growth factor 1)
- il11a (interleukin 11a)
- il11b (interleukin 11b)
- il1b (interleukin 1, beta)
- il22 (interleukin 22)
- il26 (interleukin 26)
- il34 (interleukin 34)
- il4 (interleukin 4)
- il6 (interleukin 6 (interferon, beta 2))
- iqgap1 (IQ motif containing GTPase activating protein 1)
- kazald3 (Kazal-type serine peptidase inhibitor domain 3)
- lxn (latexin)
- mcm7 (minichromosome maintenance complex component 7)
- mmp9 (matrix metallopeptidase 9)
- myoc (myocilin)
- nfatc1 (nuclear factor of activated T cells 1)
- nusap1 (nucleolar and spindle associated protein 1)
- pafah1b1a (platelet-activating factor acetylhydrolase 1b, regulatory subunit 1a)
- pafah1b1b (platelet-activating factor acetylhydrolase 1b, regulatory subunit 1b)
- pappa2 (pappalysin 2)
- pappab (pregnancy-associated plasma protein A, pappalysin 1b)
- phgdh (phosphoglycerate dehydrogenase)
- pomca (proopiomelanocortin a)
- prrx1a (paired related homeobox 1a)
- pth1r (parathyroid hormone 1 receptor)
- pth2ra (parathyroid hormone 2 receptor a)
- pth3r (parathyroid hormone 3 receptor)
- pthlha (parathyroid hormone-like hormone a)
- rpe65a (retinoid isomerohydrolase RPE65 a)
- rrm2 (ribonucleotide reductase M2 polypeptide)
- runx2a (RUNX family transcription factor 2a)
- runx2b (RUNX family transcription factor 2b)
- s100t (S100 calcium binding protein T)
- scinla (scinderin like a)
- scn8ab (sodium channel, voltage gated, type VIII, alpha subunit b)
- scxa (scleraxis bHLH transcription factor a)
- si:ch211-251b21.1 (si:ch211-251b21.1)
- sik1 (salt-inducible kinase 1)
- slc2a1b (solute carrier family 2 member 1b)
- sod3b (superoxide dismutase 3, extracellular b)
- sox9b (SRY-box transcription factor 9b)
- sp7 (Sp7 transcription factor)
- sptan1 (spectrin alpha, non-erythrocytic 1)
- stat3 (signal transducer and activator of transcription 3 (acute-phase response factor))
- stmn1a (stathmin 1a)
- stxbp1b (syntaxin binding protein 1b)
- tgfb2 (transforming growth factor, beta 2)
- tgfb3 (transforming growth factor, beta 3)
- tmem38a (transmembrane protein 38A)
- tmem38b (transmembrane protein 38B)
- tmtops2a (teleost multiple tissue opsin 2a)
- tnmd (tenomodulin)
- traf6 (TNF receptor-associated factor 6)
- uxs1 (UDP-glucuronate decarboxylase 1)
- vim (vimentin)
